Organism: Homo sapiens
Source: ChEA3 tissue library, innate immunity
Content: genes co-expressed with the factor in samples of this tissue

Co-expressed genes (300):
TAF1, SETD2, RBM33, SLC25A36, DPY19L3, ZC3H11A, EIF4G3, ZMYM4, MBTD1, ZMYM3, USP34, TCF12, GATAD2B, PRRC2C, PHF3, MINDY2, ZKSCAN1, NF1, KMT2C, UBXN7, RBM26, UBN2, HERC2, TASOR, HERC2P9,
RPRD1A, ZNF609, PABPC1, SETD5, TPR, TTBK2, BPNT2, SMARCC1, TCERG1, TOP2B, LRRC37BP1, MIB1, ZNF292, KMT2A, KAT6B, ANKRD17, ZBTB44, TNRC6A, CCDC14, AKAP9, ANKRD36, ACACA, CDK6, NKTR, TOMM20,
DDX17, NSD3, SEC63, ASS1, HECTD4, PKP4, XPOT, TBL1XR1, CLASP1, ZNF445, NONO, BOD1L1, SIN3A, MRTFB, CHD4, BRD10, PDS5B, GPSM2, R3HDM2, HERC1, YLPM1, STXBP1, ARID1B, CHD6, IPO9,
HP1BP3, CSNK2A1, OLA1, HERC2P2, RERE, KIAA1143, AFF2, NR2C2, GOLGB1, ATXN2, SMARCA2, PHF21A, USP48, ARID1A, NSD2, STXBP5L, ZC3H6, TAOK1, GPT2, PNISR, CHD7, PUM2, EEF2, UBR5, ARHGAP32,
ROCK2, IREB2, ZNF451, ZNF638, CEP57, SOCS7, SERBP1, EIF4B, AGO3, QSER1, SRRM1, SACS, HNRNPUL1, WDR27, RCOR3, POGZ, STARD9, PPP2R5E, PHF14, DROSHA, MSI2, MEIS1, UNC79, CDK19, CCDC136,
TCF20, ATRX, GSE1, CSDE1, CEP97, ZC3H13, PRRC2B, KBTBD11, CBX5, ZMYM2, RPRD2, FBXW8, KDM5B, PCNT, EP400, AKAP11, ZC3H14, TIAL1, KIAA1958, THOC2, LRRC58, PM20D2, HNRNPU, RSBN1, ARHGEF9,
ADGRA3, DENR, ZNF621, LMO1, ADAM22, POU2F1, MBD5, CREBZF, TNKS, ATP2B4, ANKRD13B, MARCHF6, HIPK2, ZNF623, NUCKS1, PHF10, CKAP5, ZNF605, CNOT6, PHF20L1, TSHZ1, HUWE1, FAN1, ZHX3, PPP1R12B,
LARP1, TRIM24, CEP170, ADNP, RFC1, SMC1A, NUDT3, HIPK1, PHC3, PNN, PCMTD2, LIX1L, NUMBL, ZNF148, DDX6, PTPN13, SMARCC2, LRP8, ZKSCAN8, WASF1, ATP9A, FOXJ3, SNRNP200, HACE1, ARHGAP35,
RLIM, ZNF664, SMC3, BICD1, ZFYVE9, UBXN2B, SMAD3, RAB3GAP2, EIF4G2, HELZ, CTC-471F3.5, PTPN11, STAU2, ANKRD11, SECISBP2L, FBXO45, RSF1, UBE4B, G3BP2, PRPF38A, DYNC2H1, PDCD7, SLC35E2B, BLTP1, PCBP2,
KDM3B, VGLL4, ARHGAP19, LATS1, UNC119B, CMTM4, TP53BP1, ZFR, CCP110, KAT6A, UBE3A, ZNF229, EHBP1, EPM2AIP1, ANKRD28, TRIM33, SPOCK1, PRKCI, ZRANB1, PHGDH, XPO1, SMARCA4, SMC5, WNK1, BCR,
DHX40, DCAF17, DPY19L4, FAT1, ENC1, KLHL42, CUL4B, SLTM, GARRE1, U2SURP, PURA, MED14, PRDM10, PRKAB2, PTCH1, FER, GSK3B, ARHGEF7, SPTBN1, BBX, AGO1, ANP32A, PREPL, CNTNAP4, MATR3,
CANX, TRIOBP, TTC3, RNMT, LARS1, RPL7L1, TRIM44, PPFIA3, IFT54, SPIN4, SMC4, NKAPD1, CRACD, ANKRD12, ADGRL3, PIP4K2B, MYO6, TEAD1, NHLRC2, CAPRIN1, TNRC6B, SUPT16H, FOXP2, SLC16A2, FAM199X

Transcription factor: RFX7 (regulatory factor X7)
